Transcription factor: KCNIP3 (potassium voltage-gated channel interacting protein 3)
Species: Homo sapiens
Database: TFLink, small- and large-scale evidence

Targets (3):
- GCM1 (GCM transcription factor 1)
- TG (thyroglobulin)
- SLC8A3 (solute carrier family 8 member A3)
